muramyl dipeptide kinase activity
Mus musculus, Gene Ontology annotations

Catalysis of the reaction: ATP + muramyl dipeptide = ADP + H+ + 6-O-phospho-muramyl dipeptide.

Identifier: GO:0160047
Parent terms: is a kinase activity
Aspect: molecular function
Evidence codes: IDA direct assay; IEA electronic annotation; ISO sequence orthology; ISS sequence or structural similarity

Genes annotated directly (1):
- Nagk (N-acetylglucosamine kinase): enables, IDA PMID:36002575; ISS; IEA; ISO
